Organism: Schizosaccharomyces pombe
Source: PomBase single-locus phenotype annotations

Genes whose perturbation gives this phenotype (2):
- ctp1 (CtIP family endonuclease): ctp1delta (deletion, Chromatin immunoprecipitation experiment) PMID:21098122
- rad50 (DNA repair protein Rad50): rad50S (amino_acid_mutation, Not assayed or wild type, Chromatin immunoprecipitation experiment) PMID:19023408

Phenotype: increased duration of protein localization to double-strand break site
A cell phenotype observed in the vegetative growth phase of the life cycle in which a protein is localized to the region of a chromosome at which a DNA double-strand break has occurred for longer than normal.
Identifier: FYPO:0004260
Synonyms: increased duration of protein localisation to double-strand break site; increased duration of protein localization to double-strand break site during vegetative growth; increased duration of protein localization to DSB site; increased duration of protein localization to site of double-strand break; prolonged protein localization to double-strand break site
Parent terms: is a abnormal protein localization to double-strand break site
